Cell type: Descending Thin Limb Cell Type 1, kidney
Species: Homo sapiens
Database: Human Reference Atlas ASCT+B tables
Located in: descending thin limb of loop of Henle 1
Organ: kidney
References: PMID:31249312, PMCID:PMC6597610; https://doi.org/10.1038/s41467-019-10861-2; https://doi.org/10.1172/jci.insight.133267; https://doi.org/10.1152/ajprenal.2000.278.1.F52; https://doi.org/10.1681/ASN.2020010071

Gene markers (8):
CPE, CRYAB, ID1, JAG1, SATB2, SLC14A2, SPP1, TACSTD2
